Set: glycine metabolic process (GO:0006544)
Species: Drosophila melanogaster
Database: FlyEnrichr library GO Biological Process GeneRIF Predicted zscore
Set type: genes predicted for the term from their co-expression with genes already linked to it

Genes (27):
Cdk4, rump, Arp1, Brf, GlyRS, Tudor-SN, Ns1, rumi, loj, pll, cathD, eIF2gamma, Uba2, Atg7, GNBP3, awd, Dredd, beta-PheRS, Nurf-38, mth, sds22, Sec61alpha, Hrb87F, Pfas, Mtpalpha,
Fdh, alpha-PheRS
